# C1 1

Organism: Homo sapiens
Source: Enrichr library Pfam Domains 2019
Set type: genes whose proteins contain a domain or belong to a family
Resource: https://pfam.xfam.org/

Genes (49):
- UNC13B (unc-13 homolog B)
- DGKA (diacylglycerol kinase alpha)
- DGKE (diacylglycerol kinase epsilon)
- DGKH (diacylglycerol kinase eta)
- DGKQ (diacylglycerol kinase theta)
- BRAF (B-Raf proto-oncogene, serine/threonine kinase)
- RASGRP1 (RAS guanyl releasing protein 1)
- CHN2 (chimerin 2)
- UNC13A (unc-13 homolog A)
- DGKG (diacylglycerol kinase gamma)
- CDC42BPG (CDC42 binding protein kinase gamma)
- PRKCD (protein kinase C delta)
- DGKK (diacylglycerol kinase kappa)
- RASGRP3 (RAS guanyl releasing protein 3)
- STAC2 (SH3 and cysteine rich domain 2)
- DGKD (diacylglycerol kinase delta)
- STAC3 (SH3 and cysteine rich domain 3)
- PRKCZ (protein kinase C zeta)
- VAV1 (vav guanine nucleotide exchange factor 1)
- RACGAP1 (Rac GTPase activating protein 1)
- DGKB (diacylglycerol kinase beta)
- PRKCB (protein kinase C beta)
- CHN1 (chimerin 1)
- RAF1 (Raf-1 proto-oncogene, serine/threonine kinase)
- PRKCH (protein kinase C eta)
- VAV3 (vav guanine nucleotide exchange factor 3)
- PDZD8 (PDZ domain containing 8)
- RASSF5 (Ras association domain family member 5)
- CDC42BPB (CDC42 binding protein kinase beta)
- PRKCQ (protein kinase C theta)
- DGKZ (diacylglycerol kinase zeta)
- PRKCI (protein kinase C iota)
- PRKCE (protein kinase C epsilon)
- UNC13C (unc-13 homolog C)
- PRKCG (protein kinase C gamma)
- DEF8 (differentially expressed in FDCP 8 homolog)
- STAC (SH3 and cysteine rich domain)
- ARHGAP29 (Rho GTPase activating protein 29)
- PRKD1 (protein kinase D1)
- ARHGEF28 (Rho guanine nucleotide exchange factor 28)
- VAV2 (vav guanine nucleotide exchange factor 2)
- RASGRP4 (RAS guanyl releasing protein 4)
- DGKI (diacylglycerol kinase iota)
- PRKD2 (protein kinase D2)
- PRKD3 (protein kinase D3)
- PRKCA (protein kinase C alpha)
- RASGRP2 (RAS guanyl releasing protein 2)
- CDC42BPA (CDC42 binding protein kinase alpha)
- ARAF (A-Raf proto-oncogene, serine/threonine kinase)
